GO term: nucleoside phosphate catabolic process
Species: Canis lupus familiaris
Database: Gene Ontology annotations
Description: The chemical reactions and pathways resulting in the breakdown of a nucleoside phosphate.
Identifier: GO:1901292
Synonyms: nucleoside phosphate breakdown; nucleoside phosphate catabolism; nucleoside phosphate degradation
Parent terms: is a nucleoside phosphate metabolic process; is a nucleobase-containing compound catabolic process; is a organophosphate catabolic process
Child terms with annotated genes: nucleoside monophosphate catabolic process (12); nucleoside diphosphate catabolic process (79); purine nucleoside triphosphate catabolic process (4); pyrimidine nucleoside triphosphate catabolic process (5); nucleotide catabolic process (121); ribonucleoside triphosphate catabolic process (6); coenzyme A catabolic process (3); fatty-acyl-CoA catabolic process (6); acetyl-CoA catabolic process (3); succinyl-CoA catabolic process (3); malonyl-CoA catabolic process (4)
Aspect: biological process
Evidence codes: IEA electronic annotation

Genes annotated directly (1):
- NUDT15 (nudix hydrolase 15): involved in, IEA

Further genes annotated to more specific terms (134):
A0A8I3MEA4, A0A8I3MHN8, A0A8I3MKR6, A0A8I3ML02, A0A8I3MN01, A0A8I3MNX6, A0A8I3MSK5, A0A8I3N1E7, A0A8I3N362, A0A8I3N486, A0A8I3N5H2, A0A8I3N6A4, A0A8I3NBV4, A0A8I3NMM1, A0A8I3NQC7, A0A8I3NSX3, A0A8I3P2H8, A0A8I3P3Q2, A0A8I3P4M1, A0A8I3P6L0, A0A8I3P771, A0A8I3P8C1, A0A8I3P8S6, A0A8I3PG32, A0A8I3PH64,
A0A8I3PHH5, A0A8I3PS87, A0A8I3PT58, A0A8I3PZE8, A0A8I3Q7R7, A0A8I3QBL2, A0A8I3QPR4, A0A8I3RTT0, A0A8I3RUK5, A0A8I3RXP1, A0A8I3S0H7, A0A8I3S562, A0A8I3S9R2, ABCD1, ACAT1, ACOT7, ADA, ADPGK, ALDOA, ALDOB, ALDOC, BPGM, CNP, DCTPP1, DNPH1,
DPYS, DUT, ENO1, ENO2, ENO3, ENO4, ENTPD1, ENTPD2, ENTPD3, ENTPD4, ENTPD5, ENTPD6, ENTPD7, ENTPD8, FHIT, GAPDH, GAPDHS, GCK, GPI, HDDC2, HK1, HK2, HK3, HKDC1, HPRT1,
ITPA, LOC100683724, LOC100684571, LOC100688969, LOC102151775, LOC102154094, LOC106558049, LOC106558132, LOC106559724, LOC106560188, LOC119877479, LOC119879134, LOC477441, LOC481849, MLYCD, MMUT, NME1, NNMT, NT5C, NT5C1A, NT5C1B, NT5E, NT5M, NUDT12, NUDT17,
NUDT18, NUDT19, NUDT3, NUDT4, NUDT7, NUDT8, PARP14, PDE2A, PDE4A, PDE4B, PDE4C, PDE4D, PDE5A, PDE8A, PDE8B, PDE9A, PFKL, PFKM, PFKP, PGAM1, PGAM2, PGK1, PGK2, PKLR, PKM,
PNP, SAMHD1, SARM1, TPI1, UCP2, UPP1, URAD, VCP, XDH
